GO term: myosin V binding
Species: Danio rerio
Database: Gene Ontology annotations
Description: Binding to a class V myosin; myosin V is a dimeric molecule involved in intracellular transport.
Identifier: GO:0031489
Parent terms: is a myosin binding
Aspect: molecular function
Evidence codes: IBA biological aspect of ancestor

Genes annotated directly: enables, IBA (4):
rab3b rab3c rab3da rab3db
